regulation of protein localization to plasma membrane (GO:1903076)
Rattus norvegicus, miEAA, GO Annotations indirect mature

microRNAs (3):
- rno-miR-145-5p
- rno-miR-27a-5p
- rno-miR-30c-5p
